Organism: Homo sapiens
Source: Harmonizome dataset HMDB Metabolites of Enzymes
Set type: metabolite
Association: protein-metabolite associations by manual literature curation
Measurement: association by literature curation

Genes (120):
AGK, AKAP13, ARAF, ARHGAP29, ARHGAP45, ARHGEF2, ARHGEF28, AWAT1, AWAT2, BRAF, CDC42BPA, CDC42BPB, CDC42BPG, CDIPT, CDS1, CDS2, CEL, CHN1, CHN2, CHPT1, CIT, DAGLA, DAGLB, DEF8, DGAT1,
DGAT2, DGAT2L6, DGKA, DGKB, DGKD, DGKE, DGKG, DGKH, DGKI, DGKK, DGKQ, DGKZ, GAL3ST1, GMIP, KSR1, KSR2, LIPC, LIPE, LIPF, LIPG, LPL, MOGAT1, MOGAT2, MOGAT3, MYO9A,
MYO9B, PCYT1A, PDZD8, PGS1, PITPNM1, PLCB1, PLCB2, PLCB3, PLCB4, PLCD1, PLCD3, PLCD4, PLCE1, PLCG1, PLCG2, PLCH1, PLCH2, PLCZ1, PLEKHM1, PLEKHM1P1, PLEKHM3, PLPP1, PLPP2, PLPP3, PNLIP,
PNLIPRP1, PNLIPRP2, PNLIPRP3, PNPLA2, PNPLA3, PNPLA4, PRKCA, PRKCB, PRKCD, PRKCE, PRKCG, PRKCH, PRKCI, PRKCQ, PRKCZ, PRKD1, PRKD2, PRKD3, RACGAP1, RAF1, RAPGEF2, RASGRP1, RASGRP2, RASGRP3, RASGRP4,
RASSF1, RASSF5, ROCK1, ROCK2, SGMS1, SGMS2, SNTG1, STAC, STAC2, STAC3, TNS2, TRPC3, TRPC6, TRPC7, UNC13A, UNC13B, UNC13C, VAV1, VAV2, VAV3

Gene set: DG(20:3(8Z,11Z,14Z)/20:3(8Z,11Z,14Z)/0:0)
Link: http://www.hmdb.ca/metabolites/HMDB07488
